Organism: Bos taurus
Source: Gene Ontology annotations
Aspect: cellular component
Evidence codes: IEA electronic annotation; ISS sequence or structural similarity

Genes annotated directly (2):
- JAK2 (Janus kinase 2): is active in, IEA
- NOD2 (nucleotide binding oligomerization domain containing 2): is active in, ISS; IEA

Further genes annotated to more specific terms (64):
- CDH7 (cadherin 7)
- DSC1 (desmocollin 1)
- FGF22 (fibroblast growth factor 22)
- VWC2 (von Willebrand factor C domain containing 2)
- GNAI2 (G protein subunit alpha i2)
- GNG3 (G protein subunit gamma 3)
- GNGT1 (G protein subunit gamma transducin 1)
- GNG4 (G protein subunit gamma 4)
- GNG8 (G protein subunit gamma 8)
- GNA13 (G protein subunit alpha 13)
- CTNNA1 (catenin alpha 1)
- GNB2 (G protein subunit beta 2)
- LOC104968964 (guanine nucleotide-binding protein G(I)/G(S)/G(O) subunit gamma-5)
- GNB1 (G protein subunit beta 1)
- GNAT2 (G protein subunit alpha transducin 2)
- GNG5 (G protein subunit gamma 5)
- GNA11 (G protein subunit alpha 11)
- CDH13 (cadherin 13)
- CTNNB1 (catenin beta 1)
- CDH10 (cadherin 10)
- DCHS1 (dachsous cadherin-related 1)
- GNAL (G protein subunit alpha L)
- GNAT3 (G protein subunit alpha transducin 3)
- CDH4 (cadherin 4)
- GNG2 (G protein subunit gamma 2)
- GNG13 (G protein subunit gamma 13)
- CRKL (CRK like proto-oncogene, adaptor protein)
- GNG7 (G protein subunit gamma 7)
- A0A3Q1N9C3
- CDHR1 (cadherin related family member 1)
- APC (APC regulator of WNT signaling pathway)
- GNG10 (G protein subunit gamma 10)
- GNAS (GNAS complex locus)
- GNAQ (G protein subunit alpha q)
- CDH5 (cadherin 5)
- TIRAP (TIR domain containing adaptor protein)
- GNG12 (G protein subunit gamma 12)
- CDH3 (cadherin 3)
- CDH2 (cadherin 2)
- GNB3 (G protein subunit beta 3)
- JAK3 (Janus kinase 3)
- GNA14 (G protein subunit alpha 14)
- GNGT2 (G protein subunit gamma transducin 2)
- GNG14 (G protein subunit gamma 14)
- JUP (junction plakoglobin)
- CDH6 (cadherin 6)
- GNA15 (G protein subunit alpha 15)
- TGM3 (transglutaminase 3)
- GNG11 (G protein subunit gamma 11)
- CDH12 (cadherin 12)
- PLEKHA4 (pleckstrin homology domain containing A4)
- CDH15 (cadherin 15)
- CDH24 (cadherin 24)
- GNAO1 (G protein subunit alpha o1)
- CDH1 (cadherin 1)
- GPR88 (G protein-coupled receptor 88)
- C1QB (complement C1q B chain)
- CDH18 (cadherin 18)
- GNA12 (G protein subunit alpha 12)
- GNAI1 (G protein subunit alpha i1)
- CDH20 (cadherin 20)
- APC2 (APC regulator of WNT signaling pathway 2)
- GNB4 (G protein subunit beta 4)
- GNAT1 (G protein subunit alpha transducin 1)

GO term: extrinsic component of plasma membrane
The component of a plasma membrane consisting of gene products and protein complexes that are loosely bound to one of its surfaces, but not integrated into the hydrophobic region.
Identifier: GO:0019897
Synonyms: extrinsic to plasma membrane; peripheral plasma membrane protein
Parent terms: is a extrinsic component of membrane; part of plasma membrane
Child terms with annotated genes: catenin complex (22); extrinsic component of cytoplasmic side of plasma membrane (39); extrinsic component of synaptic membrane (4)
